Organism: Homo sapiens
Source: Enrichr library Cancer Cell Line Encyclopedia
Set type: genes highly expressed in a cancer cell line relative to other lines
Resource: https://portals.broadinstitute.org/ccle/home

Genes (106):
- ABCA7 (ATP binding cassette subfamily A member 7)
- ABCC12 (ATP binding cassette subfamily C member 12)
- ABCG4 (ATP binding cassette subfamily G member 4)
- AOC2 (amine oxidase copper containing 2)
- ARHGEF39 (Rho guanine nucleotide exchange factor 39)
- ARL14 (ARF like GTPase 14)
- ASPDH (aspartate dehydrogenase domain containing)
- ASZ1 (ankyrin repeat, SAM and basic leucine zipper domain containing 1)
- BCL6B (BCL6B transcription repressor)
- BMP5 (bone morphogenetic protein 5)
- C1QTNF1 (C1q and TNF related 1)
- C8orf74 (chromosome 8 open reading frame 74)
- CATSPERZ (catsper channel auxiliary subunit zeta)
- CCL20 (C-C motif chemokine ligand 20)
- CDRT15L2 (CMT1A duplicated region transcript 15 like 2)
- CELA2B (chymotrypsin like elastase 2B)
- CFAP299 (cilia and flagella associated protein 299)
- CLCA3P (chloride channel accessory 3, pseudogene)
- CNTROB (centrobin, centriole duplication and spindle assembly protein)
- CRH (corticotropin releasing hormone)
- CRTC2 (CREB regulated transcription coactivator 2)
- CRYGB (crystallin gamma B)
- CT62 (cancer/testis associated 62)
- CYP11B2 (cytochrome P450 family 11 subfamily B member 2)
- DCLK3 (doublecortin like kinase 3)
- DDX20 (DEAD-box helicase 20)
- DDX27 (DEAD-box helicase 27)
- EGR4 (early growth response 4)
- ENTREP3 (endosomal transmembrane epsin interactor 3)
- FAM209B (family with sequence similarity 209 member B)
- FBXO27 (F-box protein 27)
- FSCN2 (fascin actin-bundling protein 2, retinal)
- FTCD (formimidoyltransferase cyclodeaminase)
- GBX2 (gastrulation brain homeobox 2)
- GON4L (gon-4 like)
- GPR3 (G protein-coupled receptor 3)
- HES7 (hes family bHLH transcription factor 7)
- HMX1 (H6 family homeobox 1)
- HYAL6P (hyaluronidase 6, pseudogene)
- IL17RE (interleukin 17 receptor E)
- INGX (inhibitor of growth family, X-linked (pseudogene))
- INTS3 (integrator complex subunit 3)
- KCNB1 (potassium voltage-gated channel subfamily B member 1)
- KCNK15 (potassium two pore domain channel subfamily K member 15)
- KLRC3 (killer cell lectin like receptor C3)
- KPNA4 (karyopherin subunit alpha 4)
- KRT32 (keratin 32)
- KRTAP3-1 (keratin associated protein 3-1)
- KRTAP4-9 (keratin associated protein 4-9)
- LATS1 (large tumor suppressor kinase 1)
- LGI2 (leucine rich repeat LGI family member 2)
- LINC01312 (long independently transcribed non-coding RNA 1312)
- LOC100131366
- LOC100506446 (uncharacterized LOC100506446)
- LOC100506521
- LOC100506731
- LOC100506838
- LOC100507150
- LOC286359 (uncharacterized LOC286359)
- LOC400084
- LY6G5B (lymphocyte antigen 6 family member G5B)
- MEIOC (meiosis specific with coiled-coil domain)
- MEOX1 (mesenchyme homeobox 1)
- MRPS5 (mitochondrial ribosomal protein S5)
- NAGS (N-acetylglutamate synthase)
- NFKB2 (nuclear factor kappa B subunit 2)
- NOL10 (nucleolar protein 10)
- NOP2 (NOP2 nucleolar protein)
- NR4A3 (nuclear receptor subfamily 4 group A member 3)
- OBP2B (odorant binding protein 2B)
- PBOV1 (prostate and breast cancer overexpressed 1)
- PERM1 (PPARGC1 and ESRR induced regulator, muscle 1)
- PHF20 (PHD finger protein 20)
- PKDREJ (polycystin family receptor for egg jelly)
- PNO1 (partner of NOB1 homolog)
- POLR1E (RNA polymerase I subunit E)
- POLR2A (RNA polymerase II subunit A)
- PRR23E (PRR23 family member E)
- PTCHD1 (patched domain containing 1)
- RNF151 (ring finger protein 151)
- SEC14L4 (SEC14 like lipid binding 4)
- SFRP5 (secreted frizzled related protein 5)
- SIRT6 (sirtuin 6)
- SIX5 (SIX homeobox 5)
- SLC18A3 (solute carrier family 18 member A3)
- SLC45A1 (solute carrier family 45 member 1)
- SLC49A3 (solute carrier family 49 member 3)
- SLC6A17 (solute carrier family 6 member 17)
- SPOCK2 (SPARC (osteonectin), cwcv and kazal like domains proteoglycan 2)
- TCF15 (transcription factor 15)
- TCHH (trichohyalin)
- TIPARP-AS1 (TIPARP antisense RNA 1)
- TMEM52B (transmembrane protein 52B)
- TPM3 (tropomyosin 3)
- TRBV7-8 (T cell receptor beta variable 7-8)
- TRPV5 (transient receptor potential cation channel subfamily V member 5)
- UNC45B (unc-45 myosin chaperone B)
- USP36 (ubiquitin specific peptidase 36)
- VRTN (vertebrae development associated)
- WDR35 (WD repeat domain 35)
- WDR87 (WD repeat domain 87)
- WNT2 (Wnt family member 2)
- ZNF2 (zinc finger protein 2)
- ZNF221 (zinc finger protein 221)
- ZNF335 (zinc finger protein 335)
- ZNF417 (zinc finger protein 417)

Set: NCIH23 LUNG
